Organism: Rattus norvegicus
Source: miEAA, miRWalk GO mature

microRNAs (3):
rno-miR-128-3p, rno-miR-146a-5p, rno-miR-134-5p

microRNA set: GO0044295 axonal growth cone
